Disease: osteogenesis imperfecta type 16
Species: Xenopus laevis
Database: Alliance of Genome Resources disease annotations
Description: An osteogenesis imperfecta that has material basis in contiguous gene deletion on chromosome 11p11.
Identifier: DOID:0110345
Synonyms: chromosome 11p11.2 deletion syndrome 91.3-KB; OI16; osteogenesis imperfecta type XVI
Parent terms: is a osteogenesis imperfecta
Evidence codes: IEA electronic annotation

Associated genes (2):
- creb3l1.L (cAMP responsive element binding protein 3-like 1 L homeolog): implicated via orthology, IEA based on CREB3L1 (Hsa)
- creb3l1.S (cAMP responsive element binding protein 3-like 1 S homeolog): implicated via orthology, IEA based on CREB3L1 (Hsa)
